Organism: Macaca mulatta
Source: Gene Ontology annotations
Aspect: biological process
Evidence codes: IEA electronic annotation

Genes annotated directly (1):
- ENTREP1 (endosomal transmembrane epsin interactor 1): involved in, IEA

Further genes annotated to more specific terms (13):
ARR3, ARRB1, GRK3, HTT, DRD3, SAG, LOC100427419, ARRB2, GRK1, GRK6, GRK7, GRK2, ADM

GO term: negative adaptation of signaling pathway
The negative regulation of a signal transduction pathway in response to a stimulus upon prolonged exposure to that stimulus.
Identifier: GO:0022401
Synonyms: negative adaptation of signal transduction pathway; negative adaptation of signalling pathway
Parent terms: is a negative regulation of signal transduction; is a adaptation of signaling pathway
Child terms with annotated genes: desensitization of G protein-coupled receptor signaling pathway (13)
